microRNA set: negative regulation of Arp2/3 complex-mediated actin nucleation (GO:0034316)
Species: Homo sapiens
Database: miEAA, GO Annotations indirect mature

microRNAs (49):
- hsa-miR-106b-3p
- hsa-miR-125b-2-3p
- hsa-miR-1264
- hsa-miR-130a-3p
- hsa-miR-130b-3p
- hsa-miR-145-5p
- hsa-miR-1468-3p
- hsa-miR-155-5p
- hsa-miR-186-5p
- hsa-miR-196a-5p
- hsa-miR-19a-3p
- hsa-miR-19b-3p
- hsa-miR-2114-5p
- hsa-miR-24-3p
- hsa-miR-301a-3p
- hsa-miR-301b-3p
- hsa-miR-302a-5p
- hsa-miR-30a-5p
- hsa-miR-34a-5p
- hsa-miR-34c-5p
- hsa-miR-3666
- hsa-miR-4254
- hsa-miR-4292
- hsa-miR-4295
- hsa-miR-4308
- hsa-miR-4434
- hsa-miR-4457
- hsa-miR-449a
- hsa-miR-449b-5p
- hsa-miR-4516
- hsa-miR-4531
- hsa-miR-454-3p
- hsa-miR-513b-5p
- hsa-miR-548aj-5p
- hsa-miR-548au-3p
- hsa-miR-548aw
- hsa-miR-548az-5p
- hsa-miR-548f-5p
- hsa-miR-548g-5p
- hsa-miR-548n
- hsa-miR-548t-5p
- hsa-miR-548x-5p
- hsa-miR-5703
- hsa-miR-6499-3p
- hsa-miR-6507-3p
- hsa-miR-6791-5p
- hsa-miR-6868-5p
- hsa-miR-760
- hsa-miR-7844-5p
